GO term: L-phenylalanine:pyruvate transaminase activity
Species: Drosophila melanogaster
Database: Gene Ontology annotations
Description: Catalysis of the reaction: L-phenylalanine + pyruvate = 3-phenylpyruvate + L-alanine.
Identifier: GO:0047312
Synonyms: L-phenylalanine-pyruvate transaminase activity; L-phenylalanine:pyruvate aminotransferase activity
Parent terms: is a L-alanine:oxo-acid transaminase activity
Aspect: molecular function
Evidence codes: EXP inferred from experiment

Genes annotated directly (1):
- Agxt (Alanine-glyoxylate aminotransferase): enables, EXP PMID:12220660
